Organism: Homo sapiens
Source: Harmonizome dataset CCLE Cell Line Gene Expression Profiles
Set type: cell line
Association: gene-cell line associations by differential expression of gene across cell lines
Measurement: gene expression by microarray

High expression (566):
CSF1R PADI4 PMCHL1 TSC22D1-AS1 SPINK2 EFHC2 SIGLEC17P MMRN1 EDA2R AIF1 ANGPT1 SHANK3 PPM1F MPL TEC FBXW9 MNX1 ZNF467 ARRB2 SH3GL1P2 C20orf203 UBA7 ASB12 GTF3C5 ARHGEF6
CD164 CD33 SIPA1 SLC25A30 NYNRIN RASGRP4 KCNK17 HTR1F SNAI3 FAM219B ZFAND2B C9orf43 TBKBP1 EFCC1 CYTL1 PLCB2 HTRA3 HACD4 CD34 TAOK3 FAM43A RUFY1 INKA1 ULK3 GPSM3
AGAP2 CHMP6 MEX3B RIN3 TRPC2 MACROH2A1 WRNIP1 DNMT3B SUSD3 MYOZ3 CFP CFAP210 CEACAM4 VSIG4 CX3CR1 PKD2L2 ADGRG5 LOC100130992 C11orf21 BIN2 ROBO4 RNASEH2B OR2L13 ABRAXAS1 AMPD3
GNA15 TIPE2 UBOX5 PRR5L NLRC3 USF1 CD84 CD52 P2RX1 CRMA SLA GPR21 GAB3 KIRREL3-AS3 ITGAD N4BP2L2 ARHGAP22 KIF25-AS1 TXK SH2D3C CLDN15 WNT8A LST1 LOC283194 CRYGD
APOBR RGL4 PPIP5K2 DGKZ CTSW HEMGN PROX2 NME8 FAM30A SESN1 MED12L OPRL1 FBXL3 SMIM24 CALCRL LOC284933 PRMT2IP XPO7 LILRB2 ITGA9 KIT ELF1 BHLHE23 IKBKB RAD52
GMFG SLC4A5 USP15 KCNIP2 EMID1 DOK1 SIGLEC5 PLD4 EXOC6 ZNF804B PARVG AUNIP TMEM221 NRGN IQSEC3 GFI1B NDST3 DLGAP3 TAGAP SMYD3 LTB4R ELK3 PTH2 ADGRE2 SLA2
RUNX1 SEPTIN6 ZBTB16 CD300A OSGEP PCIF1 INPP5B RPS20 CAMK2G ELF2 EGFL7 PTK2B KLRG1 AKR1A1 DYNLT5 CABIN1 CIDEB UBE2F P2RY14 STAB1 LRRC25 CYTH4 SPATA46 FUNDC1 ZNF474
STARD9 LOC155060 FHL3 GSDMD COMMD6 ZNF521 CYSLTR1 LILRA1 GHRL BRF1 AP1G2 RIPK3 LRRC56 CSF2RA SLC39A3 PDE7A SLC12A5 LILRA2 KIAA0087 IL3RA S100Z COL24A1 TSPAN32 FAM110D CTNNBIP1
TUBGCP3 RGS19 CARD19 ACAP1 ARHGAP27P1 SCAMP2 MED12 ERG PRKCQ TIPE1 MAX ARL11 LOC284661 TLX1 GBGT1 VWF KLHDC1 NT5M ICAM3 NRXN2 SCARF1 LINC00173 LOC100505710 AHI1-DT ATP6V0A2
BAALC-AS2 ITGAM RPL15 TBXAS1 TRAV22 CYP4F22 STK10 RXFP2 HPGDS CPAP SERPING1 ARHGAP25 CD300LF SPAG7 AGPS USP20 VAMP8 ARRB1 LTC4S PARP10 SERPINB1 MED4 TREML4 OR2H2 SYTL4
PIDD1 IL10RA QTGAL SELP NOG CD244 ZNF439 RGS14 WDFY2 SYPL1 SPI1 ATP8B4 NCKAP1L HLA-DRA DCLK3 OR5J2 GCSAML PRAM1 HOPX NAA38 SNORC PGLYRP3 TNFSF4 IQGAP2 PDE1B
TRIM13 FLJ38379 MGC16275 RBM5 HGSNAT VANGL1 HRH2 FOXO4 DEPTOR DDB2 PRM3 SATB1 COMMD7 LRRC70 SOX18 LAT2 GSTA3 ZMYM6 KDM5C RUNX1-IT1 PAN3-AS1 ZKSCAN4 ING4 NSMAF CLEC1B
TAAR9 NMI SUFU GYPE SLC17A9 HEXD EXD3 LOC100507513 GIMAP6 GIMAP1 SLC7A13 JAK2 DPY19L2 ZNF37BP LGALS9 GIMAP7 SPAG6 HCK RNF166 SMPD2 CRYBB1 LYN FGD5 TREML2 ZNF266
DEFB127 TRIM21 CD37 POMK FCHSD2 CRBN CASS4 NREP TTTY11 LOC100505609 GPR174 SNRK ZNF496 CDH26 LRRC8C-DT NRIP1 SYTL1 BIN1 NLRX1 TIE1 HAVCR2 SAP18 VNN2 RD3 CD200
GIT2 HBD TOR1A PLVAP CCDC62 ADAMDEC1 DPEP2 ZNF619 CGGBP1 HESX1 NRROS PAN3 ASH2L GNPTAB CNPY3 ATP12A TAL1 MYO1F PTH2R ARHGAP9 FIZ1 NFE2 GYPB AMPD2 RASSF2
MAML3 IRF5 VASH1 ZMYM2 FPR2 MYLK4 TYROBP FCER1A MYCN ARRDC2 SLC13A1 MATK TMC8 DCAF15 INTS6-AS1 PIK3R5 GUCY1B1 CALHM6 RAB37 CEL ITGA4 ZNF654 DSCC1 ASMTL FES
WDR6 CNTROB ITGA2B LIG1 PRDM16 GCG GRK2 CKAP2 SEMA4D PCCA ATG4C ITSN2 UBQLNL ORAI1 ADAMTS10 LYSMD2 NPR3 MRPL57 ITM2A MASP2 LOC100506585 TMEM71 PAQR6 MAP4K2 UNC13D
ZNF671 RFX2 C2orf68 IRGM SEC31B FBXO44 PRDX1 GPATCH2L LOC100130691 OLFM4 CSF3R KDM6A RSRP1 ADAM28 TMEM229B ENY2 TTC31 STING1 XKR4 B4GALT6 TBC1D10C ZFPM2 RPL37A GYPC OR5AK4P
GIMAP2 LYL1 MARCHF10 TGFB1 CNST SDS RPS24 FLI1 FAM78A TFAP2E ACY3 P2RY13 RPL22 CARD8 RPS11 IL6R TRANK1 LCP2 CD93 FMO1 ATP2A3 CYP2A7 ZKSCAN8 HYMAI VAV1
NR1H3 PCMTD1 NRM RAVER2 TNNC2 METTL21EP LOC100505851 MFNG TFDP3 SNX20 LOC339666 LRRC8B LEPROTL1 CBFA2T3 SCNN1D GTSF1 FHIP2B NEU3 LOC100505564 PTH MLC1 TBC1D15 TMEM91 FBXO43 KBTBD4
ANGPTL3 SH3BGRL SASH3 TESPA1 TNNI2 LAIR1 ERMP1 TALDO1 KRABD1-AS1 FKBP5 ZNF22-AS1 NKTR ZSWIM7 ZBTB46 FBXW4P1 USP51 ZNF345 PRKCB RPL13 NECTIN2 CPNE9 REEP4 HHEX NDUFS3 PIK3R6
NAA80 IL18BP PPP1R18 MYCBP2 LKAAEAR1 ADHFE1 PAQR8 HLA-DPA1 LINC00161 ICAM4 CEACAM21 STYXL2 TPT1-AS1 SNHG8 CIB4 VNN1 RPS3 ITM2C CCDC7 LOC100507468 CNR2 CD74 HELQ INPP5D HMBOX1
ZMYM1 HLA-DPB1 GIMAP8 PYCARD CHD3 TMEM163 OLIG2 CLASRP LOC643072 CIB3 CIRBP TMOD4 M1AP VSIR ZNF683 ZNF792

Low expression (257):
ARHGEF18, SMIM15, MRPL41, UGCG, TULP4, FBXO31, LOC100507283, TXNL4B, USP31, TMEM208, HERPUD1, COPG1, HSPA4L, ATXN1L, NTMT1, YIF1A, GOT2, HSDL1, SNTB2, B4GALT2, PHLPP2, C17orf58, LOC100506071, POLR2C, DYNLL2,
SMYD2, HEATR3, RANBP10, SYAP1, DGKB, NYAP2, BRPF3, IGF2R, ABITRAM, KLHL27, CHST8, PANX1, GPHB5, LRTOMT, ATG101, EGLN1, SEPTIN10, AACS, DYNC1LI2, YKT6, ADAT1, TULP3, PPP1R15A, PEX11A, GAN,
COQ9, TRIM26, MRPL9, CAPRIN2, RSPRY1, SNX25, MEGF9, ARPIN, KIF3B, ATMIN, PRDX2, KLF1, MAP1LC3B, EXT1, CMC2, PSMC4, PBK, GRK1, PSAT1, TTC13, ALG14, NIP7, GFPT1, CCL27, TADA2B,
ACBD3, CTXN1, KARS1, IER3, MCUB, ADTRP, GPR153, EXOC3L1, DDX47, DENND1A, GMPPB, SNF8, DHRS7C, VPS4A, UBE2C, PFKM, C1orf198, NMT2, SAR1B, OSBPL11, LYRM1, LOC401052, TTPAL, SIPA1L1, AMN1,
LGMN, SELENOS, MSANTD2, POLR1G, THAP7-AS1, PYROXD2, PI4K2A, CALY, LOC100505715, RRP36, ECI1, PDIA4, MICAL1, CFAP20, USB1, CNOT12, CKAP4, ZNF302, SLC4A7, AKTIP, CYSTM1, COL8A2, DDX19A, WFDC6, ANXA2P2,
MEAK7, TBC1D9, MIR22HG, CDR2L, DOCK1, ETF1, AIG1, KLHL36, GABARAPL2, PSMD7, AFG2B, PNO1, OGFOD1, RAB23, LINGO3, HCCS, SDC1, KIF1C, SEC24A, BOLA1, SLC39A7, ELOA, LINC02381, BEND3, AP1G1,
SYNE2, DIPK1A, SUN1, ACVR1B, C1orf122, MEX3D, DDIT4, GOLT1B, WARS1, CNIH4, WDR45, JUN, ZIM3, UGDH, TSR3, IL20RB, UTP4, BIK, BOLA3, CRYM, CIAPIN1, PLGRKT, RDH10, CCDC24, SURF2,
EMC8, TEAD1, HSF2BP, BPIFA4P, NOL3, FST, PFDN6, KIF21A, PDCD5, DENND2C, MAFF, C16orf95, TTC8, SNX11, AP1S1, NFKBIZ, ARHGEF10L, QNG1, CD207, CARS1, PLXNA1, PPARD, NELFE, FAM114A1, CEP41,
PCYOX1, ZNF23, TTC12, SPTY2D1, GOLM1, PDZD11, TEX9, MTG2, SLC7A7, TMEM231, SMIM14, CREBL2, PPP1R26, CDR2, RRAS2, PSMD2, PTS, A1CF, SH3BP5, CRYBG3, TUBB2A, SLC31A1, NPC1, ZNF821, ARF4,
ARL2BP, ONECUT1, MYBPC2, MYO6, CFAP96, HABP4, SRA1, PTGR2, RPL23AP32, GPR20, PDLIM5, ARHGEF4, IQCK, PGM3, MORN2, DAG1, FZD10, TSLIG1, BSN, TFG, C12orf60, SLC27A4, NANOS1, B9D1, UGGT2,
PLOD1, MTCL1, CAMSAP2, CDYL2, RAD50, NDUFAF5, CAST

Gene list: GDM1
disease: monoblast; myelomonoblastic leukemia (Cell Line Ontology, CLO_0003467)
